# TG(15:0/20:5(5Z,8Z,11Z,14Z,17Z)/18:4(6Z,9Z,12Z,15Z))

Organism: Homo sapiens
Source: Harmonizome dataset HMDB Metabolites of Enzymes
Set type: metabolite
Association: protein-metabolite associations by manual literature curation
Measurement: association by literature curation

Genes (34):
CEL, APOA4, P4HB, LIPE, SLC27A1, PNLIPRP1, MTTP, LIPC, MOGAT1, CPT2, DGAT1, PNLIPRP2, LIPF, CETP, CPT1A, LIPG, PNPLA3, APOA5, CD36, APOA1, APOB, MOGAT2, APOC3, LPL, DGAT2,
APOE, PLB1, LIPA, MOGAT3, PNLIP, CES1, CPT1B, MGLL, PNPLA4

Link: http://www.hmdb.ca/metabolites/HMDB43737
